# hyperosmotic response

Organism: Mus musculus
Source: Gene Ontology annotations
Aspect: biological process
Evidence codes: IBA biological aspect of ancestor; IDA direct assay; IEA electronic annotation; ISO sequence orthology

Any process that results in a change in state or activity of a cell or an organism (in terms of movement, secretion, enzyme production, gene expression, etc.) as a result of detection of, or exposure to, a hyperosmotic environment, i.e. an environment with a higher concentration of solutes than the organism or cell.

Genes annotated directly (7):
- Aqp1 (aquaporin 1): involved in, IBA; IEA
- Sst (somatostatin): involved in, IEA
- Pdpk1 (3-phosphoinositide dependent protein kinase 1): acts upstream of or within, IDA PMID:12783890
- Pkn1 (protein kinase N1): acts upstream of or within, IDA PMID:12783890
- Slc12a2 (solute carrier family 12, member 2): involved in, ISO
- Rac1 (Rac family small GTPase 1): acts upstream of or within, IDA PMID:12783890
- Hnmt (histamine N-methyltransferase): involved in, IEA

Further genes annotated to more specific terms (33):
Mir204 Xrcc5 Ybx3 Epo Mir434 Slc2a1 Mir29b-2 Mir29c Wnk3 Akt1 Mir30b Mir451a Fbp1 Oxsr1 Trpv4 Stk39 Rcsd1 Errfi1 Mir137 Fxyd2 Mir100 Xrcc6 Ninj1 Mir9-1 Mir7b
Mir9-2 Slc12a1 Mir99a Akr1b1 Pck1 Mir29b-1 Mir9-3 Wnk1

Identifier: GO:0006972
Synonyms: HOG response; hypertonic response; response to hypertonicity
Parent terms: is a response to osmotic stress
Child terms with annotated genes: hyperosmotic salinity response (23); cellular hyperosmotic response (33)
